microRNA set: THADA
Species: Homo sapiens
Database: miEAA, miRTarBase mature

microRNAs (3):
hsa-miR-505-3p, hsa-let-7e-5p, hsa-miR-106b-5p
